Compound: mizoribine
Species: Homo sapiens
Database: DSigDB
Evidence: PubChem bioassay activity

Targets (2):
- EHMT2 (euchromatic histone lysine methyltransferase 2): Potency 25.1189 uM
- MRGPRX1 (MAS related GPR family member X1)
